GO term: negative regulation of natural killer cell activation
Species: Sus scrofa
Database: Gene Ontology annotations
Description: Any process that stops, prevents, or reduces the frequency, rate or extent of natural killer cell activation.
Identifier: GO:0032815
Synonyms: down regulation of natural killer cell activation; down-regulation of natural killer cell activation; downregulation of natural killer cell activation; negative regulation of NK cell activation
Parent terms: is a regulation of natural killer cell activation; is a negative regulation of lymphocyte activation
Regulates: negatively regulates natural killer cell activation
Aspect: biological process
Evidence codes: IEA electronic annotation

Genes annotated directly (3):
- CLNK (cytokine dependent hematopoietic cell linker): involved in, IEA
- FGR (FGR proto-oncogene, Src family tyrosine kinase): involved in, IEA
- HAVCR2 (hepatitis A virus cellular receptor 2): involved in, IEA
